GO term: manganese ion transmembrane transporter activity
Species: Candida albicans SC5314
Database: Gene Ontology annotations
Description: Enables the transfer of manganese (Mn) ions from one side of a membrane to the other.
Identifier: GO:0005384
Parent terms: is a transition metal ion transmembrane transporter activity
Aspect: molecular function
Evidence codes: IBA biological aspect of ancestor

Genes annotated directly: enables, IBA (6):
- CCC1 (Ccc1p)
- GDT1 (putative ribosome biosynthesis protein)
- SMF11
- SMF12 (divalent metal ion transporter)
- SMF13
- SMF3 (putative divalent metal ion transporter)
